Gene list: asymmetric stem cell division (GO:0098722)
Species: Drosophila melanogaster
Database: FlyEnrichr library GO Biological Process GeneRIF Predicted zscore
Set type: genes predicted for the term from their co-expression with genes already linked to it

Genes (41):
sstn, DCP2, seq, Psi, Mi-2, jing, Chro, Ptp69D, Acn, Set8, chif, kug, AGO1, PlexB, dlp, fs(1)h, Tnks, CtBP, pon, rump, Sfmbt, Utx, N, pod1, Gug,
XNP, sdk, enok, Nup153, shg, wde, DIP2, stau, hang, Wnt5, spen, psq, Top2, klar, pzg, Ino80
